regulation of autophagy
Homo sapiens, Harmonizome dataset GO Biological Process Annotations 2023

Any process that modulates the frequency, rate or extent of autophagy. Autophagy is the process in which cells digest parts of their own cytoplasm. (Gene Ontology, GO_0010506)

Link: http://amigo.geneontology.org/amigo/term/GO_0010506
Set type: biological process
Association: gene-biological process associations from curated gene annotations
Measurement: association by literature curation

Genes (242):
ABL1, ABL2, ACER2, AKT1, AMBRA1, ATF6, ATG101, ATG13, ATG14, ATM, ATP13A2, ATP6V0A1, ATP6V0A2, ATP6V0B, ATP6V0C, ATP6V0D1, ATP6V0D2, ATP6V0E1, ATP6V0E2, ATP6V1A, ATP6V1B1, ATP6V1B2, ATP6V1C1, ATP6V1C2, ATP6V1D,
ATP6V1E1, ATP6V1E2, ATP6V1G1, ATP6V1G2, ATP6V1H, BAD, BCL2, BECN1, BMF, BNIP3, BOK, C9orf72, CAPN1, CAPNS1, CASP3, CCNY, CDK16, CDK5, CDK5R1, CISD2, CPTP, CSNK2A2, CTSA, DAP, DAPK1,
DAPK2, DAPK3, DAPL1, DCAF12, DCN, DDIT3, DEPDC5, DEPP1, DHRSX, DNM1L, DRAM1, DRAM2, EEF1A1, EEF1A2, EIF4E, EIF4G1, EIF4G2, EIF4G3, ENDOG, EP300, ERN1, EXOC4, EXOC7, EXOC8, FBXL2,
FBXW7, FKBP8, FLCN, FOXK1, FOXK2, FOXO1, FOXO3, FZD5, GAPDH, GBA1, GFAP, GOLGA2, GPR137, GPR137B, GSK3A, GSK3B, HAX1, HDAC6, HGF, HMGB1, HSPB1, HTRA2, IFI16, IFNB1, IFNG,
IL10, IL10RA, IRGM, ITPR1, KAT5, KAT8, KDM4A, KEAP1, KIF25, KLHL22, LAMP3, LEP, LEPR, LRRK2, MAGEA3, MAPK15, MAPK8, MAPT, MCL1, MEFV, MET, MID2, MLST8, MTCL2, MTDH,
MTMR3, MTMR4, MTMR8, MTMR9, MTOR, NEDD4, NPRL2, NPRL3, NUPR1, OPTN, ORMDL3, OSBPL7, PIK3C2A, PIK3C3, PIK3CB, PIK3R2, PIK3R4, PIM2, PINK1, PIP4K2A, PIP4K2B, PIP4K2C, PLEKHF1, PLK2, PRKAA1,
PRKAA2, PRKACA, PRKD1, PRKN, PSAP, PTPN22, RAB39B, RAB8A, RASIP1, RB1CC1, RFPL1, RFPL2, RFPL3, RFPL4A, RFPL4AL1, RHEBP1, RMC1, RNF152, ROCK1, RPTOR, RRAGA, RRAGB, RRAGC, RRAGD, RUBCN,
SETD2, SH3BP4, SH3GLB1, SIRT2, SMCR8, SNX32, SNX5, SNX6, SQSTM1, SREBF1, SREBF2, STAT3, STK11, STK38L, SVIP, TAB2, TAB3, TBC1D14, TBK1, TFEB, TICAM1, TLK2, TMEM59, TP53INP1, TPCN1,
TPCN2, TREM2, TRIB3, TRIM21, TRIM22, TRIM23, TRIM27, TRIM32, TRIM34, TRIM38, TRIM5, TRIM58, TRIM6, TRIM65, TRIM68, TRIM8, UBQLN1, UBQLN2, UCHL1, UFL1, ULK1, ULK2, ULK3, USP10, USP13,
USP20, USP33, USP36, UVRAG, VDAC1, VHL, VPS26A, VPS26B, VPS29, VPS35, WAC, WASHC1, WDR24, WDR41, WDR6, ZC3H12A, ZKSCAN3
